Organism: Homo sapiens
Source: Enrichr library PheWeb 2019
Set type: genes mapped to variants associated with a trait
Resource: http://pheweb.sph.umich.edu/

Genes (27):
AC138647.1, AC187652.1, B3GNT2, C1QL3, CARMIL1, CBY2, EPPK1, ERICH1, FAM171A1, IFTAP, INIP, KCNV1, MLIP, NAT1, NAT2, NCOR2, PLAC8, PLPP4, PTPN6, RIPOR2, RSU1, SEC23IP, SHC3, SINHCAF, SNN,
TMEM132D, ZC3H7A

Gene list: Abnormal heart sounds
